IL-1 p38
Homo sapiens, INOH, ConsensusPathDB

Genes (66):
MAP2K6, PEDS1, MAP2K2, PSMD13, PSMB2, PSMA7, PSMD11, TRAF6, PSMA6, MAP2K3, PSMD1, PSMB6, PSMB9, PSMA5, PSMC4, PEDS1-UBE2V1, PSMD7, MAPK13, PSMB5, MAPK11, PSMB10, IRAK4, PSMC3, PSMD8, ATF2,
MAP3K7, MAPK9, IL1A, PSMD2, MAPK10, MAP2K4, IL1B, IL1R1, PSMB7, PSMA4, PSMC1, PSMB8, PSMA2, UBE2N, TAB2, PSMA1, PSMC2, UBE2V1, TOLLIP, PSMA3, MAP2K5, PSMD9, PSMB1, IRAK1, MAPK8,
PSMD3, PSMD10, MAPK14, PSMB3, MYD88, PSMD6, TAB1, PSMC5, PSMD12, MAP2K1, PSMD5, PSMD4, MAPK12, IL1RAP, MAP2K7, PSMB4
